terminal button organization (GO:0072553)
Homo sapiens, miEAA, GO Annotations indirect mature

microRNAs (70):
hsa-miR-1238-3p, hsa-miR-1249-5p, hsa-miR-1251-3p, hsa-miR-129-1-3p, hsa-miR-129-2-3p, hsa-miR-132-5p, hsa-miR-149-3p, hsa-miR-15b-3p, hsa-miR-2681-3p, hsa-miR-31-3p, hsa-miR-3150b-3p, hsa-miR-3154, hsa-miR-3158-3p, hsa-miR-3179, hsa-miR-3180-5p, hsa-miR-3689d, hsa-miR-378a-3p, hsa-miR-382-3p, hsa-miR-3913-3p, hsa-miR-4434, hsa-miR-4446-3p, hsa-miR-4510, hsa-miR-4516, hsa-miR-4685-5p, hsa-miR-4688,
hsa-miR-4689, hsa-miR-4705, hsa-miR-4710, hsa-miR-4716-3p, hsa-miR-4723-5p, hsa-miR-4728-5p, hsa-miR-4784, hsa-miR-5088-5p, hsa-miR-5187-3p, hsa-miR-5189-5p, hsa-miR-520a-5p, hsa-miR-525-5p, hsa-miR-5698, hsa-miR-5703, hsa-miR-6127, hsa-miR-6129, hsa-miR-6130, hsa-miR-6133, hsa-miR-6134, hsa-miR-615-5p, hsa-miR-627-3p, hsa-miR-670-3p, hsa-miR-6731-5p, hsa-miR-6743-5p, hsa-miR-6760-5p,
hsa-miR-6770-5p, hsa-miR-6785-5p, hsa-miR-6794-5p, hsa-miR-6797-5p, hsa-miR-6798-5p, hsa-miR-6825-5p, hsa-miR-6837-5p, hsa-miR-6851-5p, hsa-miR-6858-5p, hsa-miR-6870-5p, hsa-miR-6883-5p, hsa-miR-6886-3p, hsa-miR-6890-5p, hsa-miR-7106-5p, hsa-miR-7111-5p, hsa-miR-7113-5p, hsa-miR-765, hsa-miR-7704, hsa-miR-7855-5p, hsa-miR-8085
